cellular response to xenobiotic stimulus
Nakaseomyces glabratus CBS 138, Gene Ontology annotations

Any process that results in a change in state or activity of a cell (in terms of movement, secretion, enzyme production, gene expression, etc.) as a result of a stimulus from a xenobiotic, a compound foreign to the organism exposed to it. It may be synthesized by another organism (like ampicilin) or it can be a synthetic chemical.

Identifier: GO:0071466
Parent terms: is a response to xenobiotic stimulus; is a cellular response to chemical stimulus
Aspect: biological process
Evidence codes: IDA direct assay; IGI genetic interaction; IMP mutant phenotype

Genes annotated directly (57):
- ERG4 (delta(24(24(1)))-sterol reductase): acts upstream of or within, IMP PMID:36108742
- HSC82 (Hsp90 family chaperone HSC82): acts upstream of or within, IMP PMID:22615574
- SLC1 (1-acylglycerol-3-phosphate O-acyltransferase SLC1): acts upstream of or within, IMP PMID:40622137
- SET3 (histone-binding protein SET3): acts upstream of or within, IMP PMID:36108742
- CDR1 (pleiotropic drug resistance family ABC transporter): acts upstream of or within, IMP PMID:15105111; IMP PMID:21131438; IGI with CGD:CAL0129834 PMID:12557277
- SET4 (Set4p): acts upstream of or within, IMP PMID:36108742
- ALG8 (dolichyl-P-Glc:Glc1Man(9)GlcNAc(2)-PP-dolichol alpha-1,3-glucosyltransferase): acts upstream of or within, IMP PMID:40622137
- SNQ2 (pleiotropic drug resistance family ABC transporter): acts upstream of or within, IMP PMID:18312269
- ERG1 (squalene monooxygenase): acts upstream of or within, IMP PMID:15215098
- ADA3: acts upstream of or within, IMP PMID:36715154
- CNA1: acts upstream of or within, IMP PMID:22690377; IMP PMID:37943042
- RCN1 (Rcn1p): acts upstream of or within, IMP PMID:22093746; IMP PMID:22690377
- CNB1 (calcineurin regulatory subunit B): acts upstream of or within, IMP PMID:20100876; IMP PMID:22690377; IMP PMID:37943042
- GAL11A (GAL11A): acts upstream of or within, IMP PMID:21131438
- MID1 (Mid1p): acts upstream of or within, IMP PMID:21252230
- SET1 (histone methyltransferase SET1): acts upstream of or within, IMP PMID:36108742
- RTA1 (Rta1p): acts upstream of or within, IMP PMID:40622137
- RSB1 (phospholipid-translocating ATPase RSB1): acts upstream of or within, IMP PMID:40622137
- UPC2A: acts upstream of or within, IMP PMID:21199190
- CST6 (Cst6p): acts upstream of or within, IGI with CGD:CAL0127396 PMID:39714155
- IPT1 (inositolphosphotransferase): acts upstream of or within, IMP PMID:40622137
- FKS1 (1,3-beta-D-glucan synthase): acts upstream of or within, IMP PMID:19546367; IMP PMID:20145084; IMP PMID:20368396; IMP PMID:20421445; 1 more
- SUR2 (sphingosine hydroxylase): acts upstream of or within, IMP PMID:37974063
- SGF73 (deubiquitination module subunit SGF73): acts upstream of or within, IMP PMID:37844959
- ERG3 (C-5 sterol desaturase): acts upstream of or within, IMP PMID:37929964; IMP PMID:36108742
- ECM7 (Ecm7p): acts upstream of or within, IMP PMID:21252230
- BRE1 (E3 ubiquitin-protein ligase BRE1): acts upstream of or within, IMP PMID:40850399
- LAC1 (sphingosine N-acyltransferase LAC1): acts upstream of or within, IMP PMID:40622137
- LAF1 (Laf1p): acts upstream of or within, IMP PMID:40622137
- PDR13: acts upstream of or within, IMP PMID:39863615
- AP1: acts upstream of or within, IMP PMID:17046176; IMP PMID:21156173
- HAP1B: acts upstream of or within, IMP PMID:39440948
- EPA3 (EPA3): acts upstream of or within, IMP PMID:30348666
- SET6 (Set6p): acts upstream of or within, IMP PMID:36108742
- PDR1 (drug-responsive transcription factor PDR1): acts upstream of or within, IMP PMID:18385733; IMP PMID:16078083; IMP PMID:16569856; IMP PMID:21129149
- GCN5 (histone acetyltransferase GCN5): acts upstream of or within, IMP PMID:36715154
- IPI1 (Ipi1p): acts upstream of or within, IMP PMID:39863615
- NTH1: acts upstream of or within, IMP PMID:39853120
- ZCF15: acts upstream of or within, IMP PMID:37974063
- SET2 (histone methyltransferase SET2): acts upstream of or within, IMP PMID:36108742
- SKN7 (kinase-regulated stress-responsive transcription factor SKN7): acts upstream of or within, IMP PMID:21156173
- ADA2 (chromatin-binding transcription regulator ADA2): acts upstream of or within, IMP PMID:29311082
- CAGL0J06226g: acts upstream of or within, IMP PMID:21131438
- TPS2 (trehalose-phosphatase TPS2): acts upstream of or within, IMP PMID:39853120
- ERG5 (C-22 sterol desaturase): acts upstream of or within, IMP PMID:37929964; IMP PMID:36108742
- RAD6 (E2 ubiquitin-conjugating protein RAD6): acts upstream of or within, IMP PMID:40850399
- FUR1 (uracil phosphoribosyltransferase): acts upstream of or within, IMP PMID:20038613
- SLT2 (mitogen-activated serine/threonine-protein kinase SLT2): acts upstream of or within, IMP PMID:16078083; IMP PMID:20214686
- FKS2: acts upstream of or within, IMP PMID:22615574; IMP PMID:16870797; IMP PMID:18676885; IMP PMID:19546367; 3 more
- ATP3 (F1F0 ATP synthase subunit gamma): acts upstream of or within, IMP PMID:38242855
- ATP22 (Atp22p): acts upstream of or within, IMP PMID:38242855
- ERG6 (sterol 24-C-methyltransferase): acts upstream of or within, IMP PMID:39477913
- CCH1 (calcium channel protein CCH1): acts upstream of or within, IMP PMID:21252230
- ALG6 (dolichyl-P-Glc:Man(9)GlcNAc(2)-PP-dolichol alpha-1,3-glucosyltransferase): acts upstream of or within, IMP PMID:40622137
- HMG1 (hydroxymethylglutaryl-CoA reductase (NADPH) HMG1): acts upstream of or within, IDA PMID:37754674
- FLR1 (MFS transporter): acts upstream of or within, IGI with CGD:CAL0129834, CGD:CAL0136775 PMID:17046176
- LEM3 (Lem3p): acts upstream of or within, IMP PMID:16078083
